positive regulation of mitochondrial fission
Homo sapiens, Harmonizome dataset GO Biological Process Annotations 2025

Any process that increases the rate, frequency or extent of mitochondrial fission. Mitochondrial fission is the division of a mitochondrion within a cell to form two or more separate mitochondrial compartments. (Gene Ontology, GO_0090141)

Link: http://amigo.geneontology.org/amigo/term/GO:0090141
Set type: biological process
Association: gene-biological process associations from curated gene annotations
Measurement: association by literature curation

Genes (20):
- PINK1 (PTEN induced kinase 1)
- RALA (RAS like proto-oncogene A)
- BNIP3 (BCL2 interacting protein 3)
- DDHD1 (DDHD domain containing 1)
- PRKN (parkin RBR E3 ubiquitin protein ligase)
- VPS35 (VPS35 retromer complex component)
- MFF (mitochondrial fission factor)
- MARCHF5 (membrane associated ring-CH-type finger 5)
- MIEF2 (mitochondrial elongation factor 2)
- IRGM (immunity related GTPase M)
- MCU (mitochondrial calcium uniporter)
- DCN (decorin)
- MIURF (mitochondrial elongation factor 1 upstream open reading frame)
- KDR (kinase insert domain receptor)
- SPIRE1 (spire type actin nucleation factor 1)
- REPS1 (RALBP1 associated Eps domain containing 1)
- DNM1L (dynamin 1L)
- PGAM5 (PGAM family member 5, mitochondrial serine/threonine protein phosphatase)
- MUL1 (mitochondrial E3 ubiquitin protein ligase 1)
- AURKA (aurora kinase A)
